# ALDH3A2

Organism: Homo sapiens
Source: miEAA, NPInter mature

microRNAs (11):
hsa-miR-520d-5p, hsa-miR-520b-3p, hsa-miR-449a, hsa-miR-144-3p, hsa-miR-373-3p, hsa-miR-449b-3p, hsa-miR-582-3p, hsa-miR-520c-3p, hsa-miR-193b-3p, hsa-miR-302b-3p, hsa-miR-758-3p
